Organism: Xenopus laevis
Source: Alliance of Genome Resources disease annotations
Evidence codes: IEA electronic annotation

Associated genes (2):
- dguok.S (deoxyguanosine kinase S homeolog): implicated via orthology, IEA based on DGUOK (Hsa)
- dguok.L (deoxyguanosine kinase L homeolog): implicated via orthology, IEA based on DGUOK (Hsa)

Disease: mitochondrial DNA depletion syndrome 3
A mitochondrial DNA depletion syndrome that is characterized by onset in infancy of progressive liver failure and neurologic abnormalities, hypoglycemia, and increased lactate in body fluids, and has material basis in autosomal recessive inheritance of homozygous or compound heterozygous mutation in the deoxyguanosine kinase gene on chromosome 2p13.
Identifier: DOID:0080121
Synonyms: mitochondrial DNA depletion syndrome 3 (hepatocerebral type); mitochondrial DNA depletion syndrome 3, hepatocerebral; MTDPS3
Parent terms: is a autosomal recessive disease; is a mitochondrial DNA depletion syndrome; is a hepatic encephalopathy
